MP_DECREASED_MESENCHYMAL_CELL_PROLIFERATION_INVOLVED_IN_LUNG_DEVELOPMENT
Mus musculus, MSigDB 2026.2.Mm, Mammalian Phenotype Ontology

reduction in the expansion rate of a lung mesenchymal cell population by cell division

Exact source: MP:0011148

Members (5):
- Wnt2 (WNT family member 2)
- Ccn2 (cellular communication network factor 2)
- Cilk1 (ciliogenesis associated kinase 1)
- Gli2 (GLI-Kruppel family member GLI2)
- Foxm1 (forkhead box M1)
